# larval EL neuron

Organism: Drosophila melanogaster
Source: FlyBase phenotype annotations (phenotypic class, or the anatomical structure affected)

Larval primary interneuron that expresses even-skipped and has its soma in the ventrolateral cortex of the ventral nerve cord (Patel et al., 1989; Wang et al., 2022). It is produced by a type 0 division of neuroblast NB3-3 (Wang et al., 2022). There are approximately 5 of these cells per thoracic hemineuromere and around 9 per abdominal hemineuromere (Schmidt et al., 1997).

Genes whose perturbation gives this phenotype (24):
- Antp (Antennapedia): Antp<25> (embryonic stage, increased number) PMID:18948419
- cas (castor): cas<20-1> (embryonic stage, increased number) PMID:18948419
- CycA (Cyclin A): CycA<5> PMID:10534619
- D (Dichaete): D<r72> (increased number) PMID:12183374
- dap (dacapo): dap<7867> (embryonic stage, increased number) PMID:27070787
- en (engrailed): en<hs.3> PMID:11546742
- Galphai (G protein alpha subunit i): Gαi<P8> (germline clone) PMID:16228012; Gαi<57> PMID:16228011
- Gbeta13F (G protein beta subunit 13F): Gβ13F<f261> (germline clone) PMID:12781133; Gβ13F<f261> (germline clone) PMID:16228012
- gsb (gooseberry): gsb<hs.PBH> PMID:7906390
- gsb-n (gooseberry-neuro): gsb-n<hs.P> PMID:7906390; gsb-n<hs.PZ> PMID:8026326
- insc (inscuteable): insc<A3.hs.Tag:FLAG> PMID:10212148; insc<A2-A4.hs.Tag:FLAG> PMID:10212148; insc<A2-A3.hs.Tag:FLAG> PMID:10212148; 1 more
- kn (knot): kn<col-2> (embryonic stage) PMID:21695052; kn<col-1> (embryonic stage) PMID:21695052
- kuz (kuzbanian): kuz<e29-4> (embryonic stage, increased number) PMID:27070787
- l(2)gl (lethal (2) giant larvae): l(2)gl<4> PMID:11117748
- nab (nab): nab<A23> PMID:12508226; nab<e310> PMID:12508226; nab<G26> PMID:12508226; 2 more
- numb (numb): numb<4> (germline clone) PMID:10534619; numb<2> (germline clone) PMID:10534619; numb<4> PMID:9550718; 5 more
- prd (paired): prd<hs.PL> PMID:7906390
- ptc (patched): ptc<H84> PMID:11546742
- Rca1 (Regulator of cyclin A1): Rca1<03300> PMID:10534619; Rca1<33X16> PMID:10534619
- Rcc1 (Regulator of chromosome condensation 1): Rcc1<UU92> PMID:15136144; Rcc1<FF32> PMID:15136144; Rcc1<XX138> PMID:15136144; 1 more
- ric8a (ric8a): ric8a<P587> (germline clone) PMID:16228012; ric8a<1> (maternal effect) PMID:16228011
- run (runt): run<unspecified> PMID:9521904
- SoxN (SoxNeuro): SoxN<U6-35> PMID:12183374; SoxN<GA1192> PMID:12183372
- sqz (squeeze): sqz<ie> (embryonic stage, increased number) PMID:18948419; sqz<02102> (embryonic stage, increased number) PMID:18948419

Identifier: FBbt:00001572
Synonyms: EL interneuron; ELC; Eve+ lateral neuron; eve-lateral neuron; eve-positive lateral interneuron
Parent terms: is a lineage NB3-3 primary interneuron; is a Notch OFF hemilineage primary neuron; is a larval interneuron
